Organism: Homo sapiens
Source: miEAA, NPInter precursor

microRNAs (4):
hsa-mir-1260b hsa-mir-30c-1 hsa-mir-320a hsa-mir-411

microRNA set: CTPS1
